GO term: L-glutamine:D-fructose-6-phosphate transaminase (isomerizing) activity
Species: Dictyostelium discoideum
Database: Gene Ontology annotations
Description: Catalysis of the reaction: D-fructose 6-phosphate + L-glutamine = D-glucosamine 6-phosphate + L-glutamate.
Identifier: GO:0004360
Synonyms: glucosamine-6-phosphate isomerase (glutamine-forming) activity; glutamine-fructose-6-phosphate transaminase (isomerizing) activity
Parent terms: is a amino acid transaminase activity
Aspect: molecular function
Evidence codes: IBA biological aspect of ancestor; IEA electronic annotation

Genes annotated directly (1):
- DDB_G0286603 (glucosamine-fructose-6-phosphate aminotransferase): enables, IEA; IBA
